# cytoskeleton of presynaptic active zone

Organism: Canis lupus familiaris
Source: Gene Ontology annotations
Aspect: cellular component
Evidence codes: IBA biological aspect of ancestor; IEA electronic annotation

The specialized cytoskeletal matrix of the presynaptic active zone. It has specialized functions in organizing synaptic events such as immobilisation or translocation of synaptic vesicles, and assembling active zone components. It is believed to form a molecular scaffold that organizes neurotransmitter release sites.

Genes annotated directly (2):
- BSN (bassoon presynaptic cytomatrix protein): is active in, IBA | located in, IEA
- PCLO (piccolo presynaptic cytomatrix protein): is active in, IBA | located in, IEA

Genes annotated directly: located in, IEA (7):
A0A8I3PXP0 ERC1 ERC2 RIMS1 RIMS2 RIMS3 RIMS4

Identifier: GO:0048788
Synonyms: active zone cytomatrix; pre-synaptic cytoskeletal matrix assembled at active zones; presynaptic cytomatrix assembled at active zones; presynaptic cytoskeletal matrix; presynaptic cytoskeletal matrix assembled at active zones
Parent terms: is a cortical cytoskeleton; is a presynaptic cytoskeleton; part of presynaptic active zone cytoplasmic component
